# GOMF_SNRNA_BINDING

Organism: Mus musculus
Source: MSigDB 2026.2.Mm, GO molecular function

snRNA binding

Members (849):
Gm26104, Gm23407, Gm25670, Gm22308, Gm25268, Prpf4, Celf3, Gm25253, Gm23169, Gm22226, Gm22116, Gm23421, Gm25270, Gm25598, Gm26487, Gm23664, Gm22260, Gm23690, Gm24875, Gm22208, Gm24927, Gm26473, Eif5a, Gm25609, Gm25521,
Gm24002, Gm25014, Gm24754, Gm25985, Gm25335, Gm25937, Gm25698, Gm24667, Gm24388, Gm22122, Gm26084, Gm25518, Gm24922, Snrnp70, Gm24508, Gm25112, Gm23258, Gm25801, Gm25284, Gm23947, Gm25819, Gm25294, Gm22087, Gm25628, Gm22013,
Gm24399, Gm24491, Snrpa, Gm24456, Lsm2, Gm22305, Gm22960, Gm25257, Gm26454, Snrpd3, Gm25362, Gm26062, Gm22885, Gm24218, Gm23113, Gm24461, Gm24596, Gm26357, Gm24817, Gm24965, Gm25599, Gm23940, Gm24340, Gm22019, Gm25634,
Gm25768, Gm22333, Gm23445, Snrpc, Gm24887, Gm26253, Gm25101, Gm24968, Gm25903, Gm22306, Gm26203, Gm25061, Gm25851, Gm24263, Gm25135, Lsm11, Gm26164, Gm24668, Gm24168, Gm23483, Gm26479, Gm24833, Gm22236, Gm24716, Gm22057,
Gm22290, Gm24223, Gm26008, Gm24661, Gm24378, Gm26331, Gm26403, Ccnt1, Gm23058, Gm24867, Gm26425, Gm25538, Gm22045, Gm25131, Gm24018, Gm22021, Gm26063, Gm26044, Gm23336, Gm25337, Gm22004, Gm23448, Gm24415, Gm22287, Gm26239,
Gm25897, Gm22720, Gm25380, Gm26002, Gm23124, Gm22557, Gm22733, Gm25326, Gm23242, Ro60, Gm24901, Gm26187, Gm23901, Gm25867, Gm23677, Gm23244, Gm23097, Gm25104, Gm24042, Gm26271, Gm26257, Gm25338, Gm26402, Gm26017, Gm26049,
Gm24517, Gm25425, Gm25657, Gm25322, Gm24669, Gm22259, Gm22067, Gm23507, Gm24465, Gm22148, Gm24259, Gm22686, Gm22448, Gm23059, Gm25323, Gm22740, Gm25024, Gm24536, Gm26369, Gm26501, Gm23096, Gm22055, Gm25126, Gm25494, Gm23570,
Gm22056, Gm25054, Gm23216, Gm24928, Gm24185, Gm22713, Gm26022, Gm26064, Toe1, Gm23924, Gm23337, Gm23819, Gm25596, Gm22575, Gm23248, Gm25626, Gm25512, Gm25524, Gm25245, Gm24735, Gm25798, Gm25784, Gm24737, Gm25873, Gm22061,
Gm23730, Gm24892, Gm25814, Gm22509, Gm26071, Gm23275, Gm26411, Gm24565, Gm23080, Gm22221, Gm23678, Gm24410, Gm22381, Gm23981, Gm24099, Gm22971, Gm22062, Gm25875, Gm26111, Gm25618, Gm23264, Gm23410, Gm23125, Gm22633, Gm24268,
Gm23585, Gm22279, Gm22294, Gm23567, Gm23463, Gm25696, Gm23494, Gm24207, Gm24925, Gm25431, Gm24414, Gm26129, Gm23691, Gm23025, Sf3b3, Gm25269, Gm25321, Gm23966, Gm24437, Gm23889, Gm23103, Gm22779, Gm25081, Gm23977, Gm22886,
Gm24285, Gm24863, Gm22523, Gm22335, Gm22249, Gm22965, Gm22769, Gm22645, Gm23545, Gm26327, Gm22418, Gm23138, Gm25217, Gm23848, Gm26206, Gm23316, Gm23355, Gm26500, Gm25718, Gm23117, Gm26143, Gm23538, Gm26099, Gm24897, Gm25563,
Gm22572, Gm23645, Gm23191, BC005624, Gm23137, Gm22005, Gm25600, Gm22251, Gm25792, Gm22297, Gm22883, Gm23057, Gm22078, Gm22608, Gm25622, Gm26240, Gm24459, Gm23055, Gm25995, Gm24311, Gm22818, Gm24836, Gm23641, Gm22717, Gm26478,
Larp7, Gm26159, Gm24614, Gm23622, Gm24947, Gm26439, Gm24921, Gm23846, Gm25552, Gm24537, Gm25235, Gm25258, Gm26091, Gm25672, Gm23390, Gm22975, Gm26435, Gm25637, Gm24128, Gm23503, Gm25918, Gm24356, Gm22628, Gm25886, Gm24856,
Gm22597, Gm25279, Gm22675, Gm26207, Gm25982, Gm26373, Gm24704, Gm23676, Gm22378, Gm23331, Gm24182, Gm22956, Ccnt2, Gm26107, Gm23402, Gm22302, Gm22336, Gm22113, Gm24457, Gm22747, Gm23203, Gm23429, Gm22708, Gm23003, Gm25453,
Ddx21, Gm22880, Snrpb2, Gm23423, Gm25289, Gm24198, Gm22476, Gm24552, Gm24445, Gm23712, Gm22474, Gm25811, Ncbp2, Gm23714, Gm23231, Gm25815, Coil, Gm23926, Gm23655, Gm25332, Gm23851, Gm26139, Gm23805, Gm23523, Gm23942,
Gm25929, Gm26055, Gm23754, Gm24178, Gm25309, Gm25416, Gm26176, Gm25354, Gm22974, Gm23932, Gm26437, Gm24449, Gm24831, Gm24448, Gm25644, Gm25899, Gm26204, Gm22479, Gm24035, Gm23434, Gm24464, Lsm4, Gm24701, Gm24265, Gm24635,
Gm23302, Gm24905, Gm26066, Gm24538, Gm23144, Gm26214, Gm26226, Gm23516, Gm26314, Gm24504, Gm24775, Gm25881, Gm22503, Gm22766, Gm24316, Rnpc3, Gm25781, Gm26446, Gm24430, Gm23610, Gm24435, Gm23627, Gm25020, Gm23219, Gm23431,
Gm23002, Gm23093, Gm24878, Gm25160, Gm22887, Gm26131, Gm26255, Gm22591, Gm24164, Gm22995, Gm24919, Gm26011, Gm24796, Gm24630, Gm23459, Gm25006, Gm23441, Gm22716, Gm23341, Gm26497, Gm25579, Gm22977, Gm25328, Gm23109, Gm22985,
Gm26371, Gm24502, Gm24676, Gm23461, Gm23955, Gm24707, Gm24129, Gm25930, Gm25799, Gm25045, Mepce, Gm22605, Gm22281, Gm23038, Gm25619, Gm24490, Tut1, Gm22296, Gm22157, Gm23031, Gm22997, Gm23269, Gm23864, Gm24674, Gm26420,
Gm26189, Gm22654, Gm23229, Gm23412, Gm22827, Gm23308, Gm22685, Gm24162, Gm24381, Gm22069, Gm22364, Gm24851, Gm23623, Gm24582, Snrpa1, Gm23379, Gm24393, Gm22443, Gm25023, Gm24274, Gm25205, Gm23056, Gm24097, Gm22444, Gm25204,
Gm26249, Gm23326, Gm24144, Gm25143, Gm25968, Gm23579, Gm24569, Gm22828, Gm25623, Gm23515, Gm26485, Gm26138, Gm26056, Gm23013, Gm24678, Gm26279, Gm25179, Gm23226, Gm26254, Gm23378, Gm24546, Rbm7, Gm23350, Gm23625, Hexim2,
Gm23116, Gm24304, Gm25797, Gm23142, Gm24384, Gm22229, Gm25177, Gm24423, Gm25716, Gm26128, Gm24254, Gm23975, Gm24695, Hnrnpu, Gm25450, Gm25578, Gm24917, Gm24492, Gm22543, Gm24292, Gm25176, Gm23196, Gm22044, Gm22351, Gm25312,
Gm23140, Gm23858, Gm26245, Gm25147, Hexim1, Gm24499, Gm22169, Gm25327, Gm26449, Gm22808, Gm24870, Lsm10, Gm23856, Gm25924, Gm26325, Gm26061, Gm23044, Gm24750, Gm22286, Gm22105, Gm23095, Gm22345, Gm25141, Gm22215, Gm23452,
Gm24481, Gm24762, Gm22450, Gm24296, Gm25684, Gm25810, Gm24846, Gm24382, Gm25414, Gm26127, Gm24319, Gm24612, Gm22573, Gm22950, Gm24593, Gm22446, Gm23210, Gm24848, Gm24521, Gm25895, Gm23214, Gm23649, Gm24267, Gm22500, Gm22749,
Gm24142, Gm22805, Gm24651, Gm25633, Gm22165, Gm26177, Gm25681, Gm25039, Gm25549, Gm25806, Gm22576, Gm25008, Gm23035, Gm25558, Gm22623, Gm24535, Gm22929, Gm23790, Gm22114, Gm26038, Gm25047, Gm23186, Gm24797, Gm26000, Gm26227,
Gm26065, Gm22746, Gm23207, Gm25199, Gm23293, Gm25516, Gm25794, Snrnp35, Gm23104, Gm25935, Gm26101, Gm22090, Gm22764, Gm26122, Gm23573, Gm22583, Gm23815, Gm24116, Gm22699, Gm24655, Gm23725, Gm26072, Gm22491, Gm22212, Gm23041,
Gm22951, Sart3, Gm22392, Gm25755, Gm24765, Gm23111, Gm26007, Gm23731, Gm23369, Gm22359, Gm23194, Rbm22, Gm25207, Gm22578, Gm22534, Gm23205, Gm23422, Gm26468, Gm22129, Gm23814, Gm22593, Gm23298, Gm26178, Gm23032, Gm24256,
Gm25384, Gm22106, Cdk9, Gm24861, Gm26054, Gm27449, Gm24202, Gm22550, Gm23506, Gm25629, Gm24400, Snu13, Gm22264, Gm26133, Gm24211, Gm25186, Gm25898, Gm22245, Gm25964, Gm26430, Gm25457, Gm24374, Gm22845, Gm25541, Gm26076,
Gm23817, Gm25793, Gm22681, Gm25805, Gm22085, Gm25522, Gm24611, Gm24149, Gm22060, Gm24468, Gm25102, Gm23312, Gm25740, Gm22140, Gm23941, Gm26285, Gm23148, Gm24592, Gm25652, Gm26441, Gm23614, Gm23241, Gm25401, Gm26359, Gm22502,
Gm22542, Gm23792, Gm23648, Gm25542, Gm22621, Prpf31, Gm22107, Gm23199, Gm24131, Gm26378, Gm22301, Gm26180, Gm25163, Prpf8, Gm22070, Gm24003, Gm22969, Gm24522, Gm24697, Gm26166, Gm25525, Gm25739, Gm22606, Gm22307, Gm25412,
Gm23535, Gm22127, Gm22063, Gm24086, Gm24940, Gm23970, Gm23151, Gm25080, Gm26228, Gm24150, Gm22454, Gm23629, Gm25473, Gm23318, Gm22079, Gm22911, Gm23462, Gm22263, Gm23656, Gm24121, Gm24141, Gm23185, Gm25390, Gm22753, Gm25482,
Eftud2, Isg20, Gm25137, Gm25364, Gm23460, Gm23349, Gm22549, Gm22089, Gm25132, Gm24204, Gemin5, Gm26181, Gm22321, Gm22618, Gm24234, Gm23733, Gm23428, Gm22139, Gm23354, Gm25565, Gm24283, Gm22663, Gm22577, Gm23042, Gm24126,
Gm25987, Ddx39b, Gm23453, Gm26328, Gm25828, Rbm41, Gm25834, Gm24631, Lsm3, Gm26424, Gm24839, Gm24407, Gm23958, Gm24805, Gm26335, Gm24527, Gm24261, Gm22031, Gm26125, Gm24317, Mettl16, Gm25078, Gm23847, Gm25879, Gm25142,
Gm23794, Gm25577, Gm24686, Gm22638, Gm23247, Gm22829, Gm22935, Gm24708, Gm26375, Gm25812, Gm24392, Gm22540, Gm22452, Gm25464, Gm23879, Gm24646, Gm23520, Gm22421, Gm23167, Gm25705, Gm25827, Gm23721, Gm22458, Gm22783

Exact source: GO:0017069
